Organism: Homo sapiens
Source: Probes & Drugs

Targets (4):
- DRD4 (dopamine receptor D4): cellular pActivity 7.85
- DRD2 (dopamine receptor D2): cellular pActivity 5.59
- DRD3 (dopamine receptor D3): cellular pActivity 5.47
- DRD1 (dopamine receptor D1): biochemical pActivity 5.08

Compound: PD089939
